# GO0030889 negative regulation of b cell proliferation

Organism: Mus musculus
Source: miEAA, miRWalk GO mature

microRNAs (8):
mmu-let-7b-5p mmu-miR-155-5p mmu-miR-181b-5p mmu-miR-223-3p mmu-miR-30e-5p mmu-miR-31-5p mmu-miR-466l-3p mmu-miR-503-5p
